# enlarged liver

Organism: Mus musculus
Source: Mouse Genome Informatics, Mammalian Phenotype annotations of single-gene genotypes

larger than average size of the liver

Genes whose perturbation gives this phenotype (147):
- 1700034E13Rik (RIKEN cDNA 1700034E13 gene): 1700034E13Rik<em1(IMPC)Mbp>/1700034E13Rik<em1(IMPC)Mbp>
- Abcb11 (ATP-binding cassette, sub-family B member 11): Abcb11<tm1Wng>/Abcb11<tm1Wng> PMID:11172067
- Abcb4 (ATP-binding cassette, sub-family B member 4): Abcb4<tm1Bor>/Abcb4<tm1Bor> PMID:7977654; Abcb4<tm1Bor>/Abcb4<tm1Bor> PMID:14752830
- Abcd3 (ATP-binding cassette, sub-family D member 3): Abcd3<tm1Safe>/Abcd3<tm1Safe> PMID:25168382
- Abcg5 (ATP binding cassette subfamily G member 5): Abcg5<tm1Plo>/Abcg5<tm1Plo> PMID:14699507
- Abcg8 (ATP binding cassette subfamily G member 8): Abcg8<tm1b(KOMP)Wtsi>/Abcg8<tm1b(KOMP)Wtsi>
- abn: abn/abn
- Acan (aggrecan): Acan<cmd>/Acan<cmd> PMID:632744
- Acox1 (acyl-Coenzyme A oxidase 1, palmitoyl): Acox1<lampe1>/Acox1<lampe1> PMID:21760938
- Acoxl (acyl-Coenzyme A oxidase-like): Acoxl<em1(IMPC)Mbp>/Acoxl<em1(IMPC)Mbp>
- Acvrl1 (activin A receptor, type II-like 1): Acvrl1<tm1Enl>/Acvrl1<+> PMID:12588795
- Afdn (afadin, adherens junction formation factor): Afdn<em1(IMPC)Mbp>/Afdn<+>
- Agl (amylo-1,6-glucosidase, 4-alpha-glucanotransferase): Agl<tm1Geno>/Agl<tm1Geno> PMID:25092169; Agl<tm1a(EUCOMM)Wtsi>/Agl<tm1a(EUCOMM)Wtsi> PMID:24613482
- Agpat2 (1-acylglycerol-3-phosphate O-acyltransferase 2): Agpat2<Gt(OST438470)Lex>/Agpat2<Gt(OST438470)Lex> PMID:21051554; Agpat2<em1(IMPC)Ccpcz>/Agpat2<+>
- Alms1 (ALMS1, centrosome and basal body associated): Alms1<foz>/Alms1<foz> PMID:16516152
- Amacr (alpha-methylacyl-CoA racemase): Amacr<tm1Jkh>/Amacr<tm1Jkh> PMID:15016763
- Ank1 (ankyrin 1, erythroid): Ank1<nb>/Ank1<nb>; Ank1<nb>/Ank1<nb> PMID:6763106
- Arg1 (arginase, liver): Arg1<tm1Rki>/Arg1<tm1Rki> PMID:12052859
- Arid4a (AT-rich interaction domain 4A): Arid4a<tm1Alb>/Arid4a<tm1Alb> PMID:18728284
- Asxl1 (ASXL transcriptional regulator 1): Asxl1<tm1.1Mjxu>/Asxl1<+> PMID:24255920
- Atp8b1 (ATPase, class I, type 8B, member 1): Atp8b1<tm1Nbf>/Atp8b1<tm1Nbf> PMID:14976163
- Bbs4 (Bardet-Biedl syndrome 4): Bbs4<Gt1Nk>/Bbs4<Gt1Nk> PMID:16794820
- Bhlha15 (basic helix-loop-helix family, member a15): Bhlha15<tm2(Kras)Skz>/Bhlha15<+> PMID:16397237
- Bpnt1 (3'(2'), 5'-bisphosphate nucleotidase 1): Bpnt1<tm1Yrk>/Bpnt1<tm1Yrk> PMID:23479625
- Bscl2 (BSCL2 lipid droplet biogenesis associated, seipin): Bscl2<tm1.2Gliu>/Bscl2<tm1.2Gliu> PMID:21551454; Bscl2<tm1.1Lchan>/Bscl2<tm1.1Lchan> PMID:22269949; Bscl2<tm1Geno>/Bscl2<tm1Geno> PMID:23680914
- C9orf72 (C9orf72, member of C9orf72-SMCR8 complex): C9orf72<tm1Eggn>/C9orf72<tm1Eggn> PMID:27412785; C9orf72<tm1Eggn>/C9orf72<+> PMID:27412785; C9orf72<tm1.1Eggn>/C9orf72<tm1.1Eggn> PMID:27412785
- Cand1 (cullin associated and neddylation disassociated 1): Cand1<em1(IMPC)Mbp>/Cand1<+>
- Cbs (cystathionine beta-synthase): Cbs<tm1Unc>/Cbs<tm1Unc> PMID:7878023
- Ccdc154 (coiled-coil domain containing 154): Ccdc154<ntl>/Ccdc154<ntl> PMID:20121924
- Ccr2 (C-C motif chemokine receptor 2): Ccr2<tm1Brv>/Ccr2<tm1Brv> PMID:9362535
- Cd36 (CD36 molecule): Cd36<em1(IMPC)Mbp>/Cd36<em1(IMPC)Mbp>
- Chordc1 (cysteine and histidine rich domain containing 1): Chordc1<tm1Mbra>/Chordc1<+> PMID:25678499
- Chst2 (carbohydrate sulfotransferase 2): Chst2<em1(IMPC)Mbp>/Chst2<em1(IMPC)Mbp>
- Clasp1 (CLIP associating protein 1): Clasp1<em1(IMPC)Mbp>/Clasp1<+>
- Clca2 (chloride channel accessory 2): Clca2<tm1Dgen>/Clca2<tm1Dgen>
- Clcnkb (chloride channel, voltage-sensitive Kb): Clcnkb<em1(IMPC)Mbp>/Clcnkb<em1(IMPC)Mbp>
- Ctsa (cathepsin A): Ctsa<tm1Adz>/Ctsa<tm1Adz> PMID:7590240
- Ctsg (cathepsin G): Ctsg<tm2.1(PML/RARA)Ley>/Ctsg<+> PMID:12750176
- Cyp19a1 (cytochrome P450, family 19, subfamily a, polypeptide 1): Cyp19a1<tm1Esi>/Cyp19a1<tm1Esi> PMID:11070087
- Cyp1a1 (cytochrome P450, family 1, subfamily a, polypeptide 1): Cyp1a1<tm1.1Dwn>/Cyp1a1<tm1.1Dwn> PMID:17560947
- Cyp27a1 (cytochrome P450, family 27, subfamily a, polypeptide 1): Cyp27a1<tm1Elt>/Cyp27a1<tm1Elt> PMID:11001949; Cyp27a1<tm1Elt>/Cyp27a1<tm1Elt> PMID:24019477
- Cyp4v3 (cytochrome P450, family 4, subfamily v, polypeptide 3): Cyp4v3<em1(IMPC)Mbp>/Cyp4v3<em1(IMPC)Mbp>
- Dlk1 (delta like non-canonical Notch ligand 1): Dlk1<tm1Hsul>/Dlk1<tm1Hsul> PMID:12101250
- Dmd (dystrophin, muscular dystrophy): Dmd<em1Wehi>/Y PMID:38602028
- Entpd5 (ectonucleoside triphosphate diphosphohydrolase 5): Entpd5<tm1Rre>/Entpd5<tm1Rre> PMID:19176496
- Epha6 (Eph receptor A6): Epha6<tm1b(KOMP)Wtsi>/Epha6<tm1b(KOMP)Wtsi>
- Esr2 (estrogen receptor 2 (beta)): Esr2<tm1Unc>/Esr2<tm1Unc> PMID:12740446
- Extl3 (exostosin-like glycosyltransferase 3): Extl3<em1(IMPC)Mbp>/Extl3<+>
- Fads2 (fatty acid desaturase 2): Fads2<tm1Mtna>/Fads2<tm1Mtna> PMID:19351970
- Fasl (Fas ligand): Fasl<tm1.1Lest>/Fasl<tm1.1Lest> PMID:14764677
- Fech (ferrochelatase): Fech<m1Pas>/Fech<tm1.1(FECH*)Emi> PMID:28093505
- Foxp3 (forkhead box P3): Foxp3<sf>/Y PMID:2053595; Foxp3<sf>/Y PMID:2320565
- G6pc1 (glucose-6-phosphatase catalytic subunit 1): G6pc1<tm1Jyc>/G6pc1<tm1Jyc> PMID:8640227; G6pc1<em1Jyc>/G6pc1<em1Jyc> PMID:33359667
- Gapvd1 (GTPase activating protein and VPS9 domains 1): Gapvd1<em1(IMPC)Mbp>/Gapvd1<+>
- Gba1 (glucosylceramidase beta 1): Gba1<tm1Rlp>/Gba1<tm1Rlp> PMID:11994410
- Gna15 (guanine nucleotide binding protein, alpha 15): Gna15<em1(IMPC)Mbp>/Gna15<em1(IMPC)Mbp>
- Gnmt (glycine N-methyltransferase): Gnmt<tm1Ymac>/Gnmt<tm1Ymac> PMID:17937387
- Grb10 (growth factor receptor bound protein 10): Grb10<Gt(Betageo)1Ward>/Grb10<Gt(Betageo)1Ward> PMID:12829789; Grb10<Gt(Betageo)1Ward>/Grb10<+> PMID:12829789
- Hacd3 (3-hydroxyacyl-CoA dehydratase 3): Hacd3<em1(IMPC)Mbp>/Hacd3<em1(IMPC)Mbp>
- Hadha (hydroxyacyl-CoA dehydrogenase trifunctional multienzyme complex subunit alpha): Hadha<tm1Jib>/Hadha<tm1Jib> PMID:11390422
- Hgsnat (heparan-alpha-glucosaminide N-acetyltransferase): Hgsnat<tm1a(EUCOMM)Wtsi>/Hgsnat<tm1a(EUCOMM)Wtsi> PMID:27491071
- Hmgcs2 (3-hydroxy-3-methylglutaryl-Coenzyme A synthase 2): Hmgcs2<em1(IMPC)Tcp>/Hmgcs2<em1(IMPC)Tcp> PMID:35421611
- Hnf1a (HNF1 homeobox A): Hnf1a<tm1Mya>/Hnf1a<tm1Mya> PMID:8598044; Hnf1a<tm1.1Ylee>/Hnf1a<tm1.1Ylee> PMID:9566924; Hnf1a<tm1.1Ylee>/Hnf1a<tm2Ylee> PMID:12529398; 1 more
- Igf2r (insulin-like growth factor 2 receptor): Igf2r<tm2Arge>/Igf2r<+> PMID:8806828; Igf2r<tm1Arge>/Igf2r<+> PMID:8806828; Igf2r<tm2Arge>/Igf2r<tm2Arge> PMID:8806828; 1 more
- Il18bp (interleukin 18 binding protein): Il18bp<tm1.1(KOMP)Vlcg>/Il18bp<tm1.1(KOMP)Vlcg> PMID:29295842
- Insr (insulin receptor): Insr<tm1Jja>/Insr<tm1Jja> PMID:8612577
- Irag1 (inositol 1,4,5-triphosphate receptor associated 1): Irag1<em1(IMPC)Ccpcz>/Irag1<em1(IMPC)Ccpcz>
- Kbtbd2 (kelch repeat and BTB (POZ) domain containing 2): Kbtbd2<m1Btlr>/Kbtbd2<m1Btlr> PMID:27708159
- Kmt2a (lysine (K)-specific methyltransferase 2A): Kmt2a<tm2(MLLT3)Thr>/Kmt2a<+> PMID:10393173; Kmt2a<tm1(MLL1/ERT)Divo>/? PMID:22516260
- Krt18 (keratin 18): Krt18<tm1Tmm>/Krt18<tm1Tmm> PMID:9508776
- Lactb2 (lactamase, beta 2): Lactb2<Tg(Igh-Meis1)2770Amb>/Lactb2<Tg(Igh-Meis1)2770Amb> PMID:12374767
- Lepr (leptin receptor): Lepr<Tg(Mth11)1Aig>/Lepr<Tg(Mth11)1Aig> PMID:10708583; Lepr<db-Pas>/Lepr<db-Pas> PMID:3882910; Lepr<tm1b(EUCOMM)Wtsi>/Lepr<tm1b(EUCOMM)Wtsi>
- Lpin1 (lipin 1): Lpin1<fld>/Lpin1<fld> PMID:10884287; Lpin1<fld-2J>/Lpin1<fld-2J> PMID:11138012
- Lrp6 (low density lipoprotein receptor-related protein 6): Lrp6<tm1Arma>/Lrp6<tm1Arma> PMID:24506864
- Lta (lymphotoxin A): Lta/Tnf<tm1Eug>/Lta/Tnf<tm1Eug> PMID:16406654
- Luc7l (Luc7-like): Luc7l<em1(IMPC)Mbp>/Luc7l<em1(IMPC)Mbp>
- Mtss1 (MTSS I-BAR domain containing 1): Mtss1<Gt(CSC156)Byg>/Mtss1<Gt(CSC156)Byg> PMID:22081072
- Nadk2 (NAD kinase 2, mitochondrial): Nadk2<tm1a(EUCOMM)Wtsi>/Nadk2<tm1a(EUCOMM)Wtsi> PMID:28923496
- Neil1 (nei endonuclease VIII-like 1 (E. coli)): Neil1<tm1Rsld>/Neil1<tm1Rsld> PMID:16446448
- Nlrp3 (NLR family, pyrin domain containing 3): Nlrp3<tm1Wstr>/Nlrp3<+> PMID:19501001
- Npbwr1 (neuropeptides B/W receptor 1): Npbwr1<tm1Rck>/Npbwr1<tm1Rck> PMID:12925742
- Npc1 (NPC intracellular cholesterol transporter 1): Npc1<m1N>/Npc1<m1N> PMID:15105438; Npc1<nmf164>/Npc1<nmf164> PMID:22048958; Npc1<spm>/Npc1<spm> PMID:6315811; 1 more
- Nr1h3 (nuclear receptor subfamily 1, group H, member 3): Nr1h3<tm1.1Gstr>/Nr1h3<tm1.1Gstr> PMID:11238557
- Nr1h4 (nuclear receptor subfamily 1, group H, member 4): Nr1h4<tm1Gonz>/Nr1h4<tm1Gonz> PMID:17183066; Nr1h4<tm1Gonz>/Nr1h4<tm1Gonz> PMID:17283114
- Otc (ornithine transcarbamylase): Otc<spf-ash>/Y PMID:2920015
- Padi4 (peptidyl arginine deiminase, type IV): Padi4<em1(IMPC)Mbp>/Padi4<em1(IMPC)Mbp>
- Pck1 (phosphoenolpyruvate carboxykinase 1, cytosolic): Pck1<tm1Mgn>/Pck1<tm1Mgn> PMID:10938127; Pck1<tm1Mgn>/Pck1<tm1.2Mgn> PMID:10938127
- Pdcd1 (programmed cell death 1): Pdcd1<tm1Hon>/Pdcd1<tm1Hon> PMID:11209085
- Pex1 (peroxisomal biogenesis factor 1): Pex1<tm1.1Hrw>/Pex1<tm1.1Hrw> PMID:31207289
- Pex7 (peroxisomal biogenesis factor 7): Pex7<tm1Nbra>/Pex7<tm1Nbra> PMID:20060764
- Phkb (phosphorylase kinase beta): Phkb<em1(IMPC)J>/Phkb<+> PMID:36077341
- Pkd2 (polycystin 2, transient receptor potential cation channel): Pkd2<tm1Som>/Pkd2<tm2Som> PMID:20093497
- Pkhd1 (polycystic kidney and hepatic disease 1): Pkhd1<tm1Cjwa>/Pkhd1<tm1Cjwa> PMID:17519956; Pkhd1<cyli>/Pkhd1<cyli> PMID:37584738
- Pla1a (phospholipase A1 member A): Pla1a<em1Appsc>/Pla1a<em1Appsc> PMID:35955693
- Plaat3 (phospholipase A and acyltransferase 3): Plaat3<tm1.1Hsul>/Plaat3<tm1.1Hsul> PMID:19136964
- Ppara (peroxisome proliferator activated receptor alpha): Ppara<tm1Gonz>/Ppara<tm1Gonz> PMID:7539101; Ppara<tm1Gonz>/Ppara<tm1Gonz> PMID:10377439
- Pparg (peroxisome proliferator activated receptor gamma): Pparg<tm1Auw>/Pparg<tm1Auw> PMID:14603033; Pparg<tm2(tTA)Yba>/Pparg<+> PMID:17921248; Pparg<tm3(tTA)Yba>/Pparg<+> PMID:17921248
- Ppp2r5a (protein phosphatase 2, regulatory subunit B', alpha): Ppp2r5a<Gt(IST13127C10)Tigm>/Ppp2r5a<Gt(IST13127C10)Tigm> PMID:29190822
- Ppt2 (palmitoyl-protein thioesterase 2): Ppt2<tm1Hof>/Ppt2<tm1Hof> PMID:14528005
- Pstpip1 (proline-serine-threonine phosphatase-interacting protein 1): Pstpip1<em1(IMPC)Ccpcz>/Pstpip1<em1(IMPC)Ccpcz>
- Pygl (liver glycogen phosphorylase): Pygl<tm1a(KOMP)Wtsi>/Pygl<tm1a(KOMP)Wtsi> PMID:31701076
- Pzp2 (PZP alpha-2-macroglobulin like 2): Pzp<tm1Vln>/Pzp<tm1Vln> PMID:7544347
- Rasgrp1 (RAS guanyl releasing protein 1): Rasgrp1<lag>/Rasgrp1<lag> PMID:12932358
- Retnlb (resistin like beta): Retnlb<tm1Lex>/Retnlb<tm1Lex> PMID:27397737
- Scg5 (secretogranin V): Scg5<tm1Led>/Scg5<tm1Led> PMID:12021197
- Scp2 (sterol carrier protein 2, liver): Scp2<tm1Kier>/Scp2<tm1Kier> PMID:17068117
- Sec61a1 (SEC61 translocon subunit alpha 1): Sec61a1<m1Gek>/Sec61a1<m1Gek> PMID:19934005
- Sgsh (N-sulfoglucosamine sulfohydrolase (sulfamidase)): Sgsh<mps3a>/Sgsh<mps3a> PMID:10561464
- Shld1 (shieldin complex subunit 1): Shld1<em1(IMPC)Mbp>/Shld1<em1(IMPC)Mbp>
- Sirt7 (sirtuin 7): Sirt7<tm1Fwa>/Sirt7<tm1Fwa> PMID:24210820
- Slc25a17 (solute carrier family 25 (mitochondrial carrier, peroxisomal membrane protein), member 17): Slc25a17<Gt(XB686)Byg>/Slc25a17<Gt(XB686)Byg> PMID:32266253
- Slc29a3 (solute carrier family 29 (nucleoside transporters), member 3): Slc29a3<em1(IMPC)Mbp>/Slc29a3<em1(IMPC)Mbp>
- Slc37a4 (solute carrier family 37 (glucose-6-phosphate transporter), member 4): Slc37a4<tm1Jyc>/Slc37a4<tm1Jyc> PMID:12925567
- Slc9b1 (solute carrier family 9, subfamily B (NHA1, cation proton antiporter 1), member 1): Slc9b1<em1(IMPC)Mbp>/Slc9b1<em1(IMPC)Mbp>
- Smap1 (small ArfGAP 1): Smap1<tm1.1Sata>/Smap1<tm1.1Sata> PMID:23434593
- Smg1 (SMG1 nonsense mediated mRNA decay associated PI3K related kinase): Smg1<Gt(AG0297)Wtsi>/Smg1<+> PMID:23277562
- Smpd1 (sphingomyelin phosphodiesterase 1, acid lysosomal): Smpd1<tm1Wst>/Smpd1<tm1Wst> PMID:7600574
- Socs1 (suppressor of cytokine signaling 1): Socs1<tm1Kish>/Socs1<tm1Kish> PMID:9861011; Socs1<tm1Kish>/Socs1<tm1Kish> PMID:11371356
- Spi1 (Spi-1 proto-oncogene): Spi1<tm1.1Dgt>/Spi1<tm1.1Dgt> PMID:15146183
- Spta1 (spectrin alpha, erythrocytic 1): Spta1<sph>/Spta1<sph> PMID:14451913; Spta1<sph-ha>/Spta1<sph-ha>; Spta1<ihj>/Spta1<ihj>; 2 more
- Sptb (spectrin beta, erythrocytic): Sptb<ja>/Sptb<ja>; Sptb<m1Jus>/Sptb<m1Jus>; Sptb<ja>/Sptb<ja> PMID:6763106
- Sqstm1 (sequestosome 1): Sqstm1<em1Kmts>/Sqstm1<+> PMID:37306101
- Stat5b (signal transducer and activator of transcription 5B): Stat5b<tm1Hwd>/Stat5b<tm1Hwd> PMID:9207075
- Stk11 (serine/threonine kinase 11): Stk11<tm1.1Mlfr>/Stk11<+> PMID:16357136
- Tbl1xr1 (Tbl1x/y related 1): Tbl1xr1<tm1b(EUCOMM)Hmgu>/Tbl1xr1<+>
- Tet2 (tet methylcytosine dioxygenase 2): Tet2<Gt(AN0709)Wtsi>/Tet2<Gt(AN0709)Wtsi> PMID:21723201; Tet2<Gt(AN0709)Wtsi>/Tet2<+> PMID:21723201; Tet2<tm1.1Mjxu>/Tet2<tm1.1Mjxu> PMID:21803851
- Tiparp (TCDD-inducible poly(ADP-ribose) polymerase): Tiparp<Gt(ROSA)79Sor>/Tiparp<Gt(ROSA)79Sor> PMID:25975270
- Tle4 (transducin-like enhancer of split 4): Tle4<em1(IMPC)Mbp>/Tle4<em1(IMPC)Mbp>
- Tmed6 (transmembrane p24 trafficking protein 6): Tmed6<em1(IMPC)Rbrc>/Tmed6<em1(IMPC)Rbrc>
- Tnf (tumor necrosis factor): Lta/Tnf<tm1Eug>/Lta/Tnf<tm1Eug> PMID:16406654
- Tnfaip8l1 (tumor necrosis factor, alpha-induced protein 8-like 1): Tnfaip8l1<em1(IMPC)Mbp>/Tnfaip8l1<em1(IMPC)Mbp>
- Tnfrsf11a (tumor necrosis factor receptor superfamily, member 11a, NFKB activator): Tnfrsf11a<del8>/Tnfrsf11a<del8> PMID:15355564
- Traf6 (TNF receptor-associated factor 6): Traf6<tm1Mak>/Traf6<tm1Mak> PMID:10215628
- Trex1 (three prime repair exonuclease 1): Trex1<em1(IMPC)Ccpcz>/Trex1<em1(IMPC)Ccpcz>
- Trim37 (tripartite motif-containing 37): Trim37<Gt(RRO307)Byg>/Trim37<Gt(RRO307)Byg> PMID:27044324
- Trp53 (transformation related protein 53): Trp53<tm1Yjc>/Trp53<tm1Yjc> PMID:23166633
- Trp53inp2 (transformation related protein 53 inducible nuclear protein 2): Trp53inp2<em1(IMPC)Mbp>/Trp53inp2<em1(IMPC)Mbp>
- Ttc7 (tetratricopeptide repeat domain 7): Ttc7<fsn>/Ttc7<fsn> PMID:7579418
- Tysnd1 (trypsin domain containing 1): Tysnd1<tm1.1Arte>/Tysnd1<tm1.1Arte> PMID:23459139
- Uaca (uveal autoantigen with coiled-coil domains and ankyrin repeats): Uaca<tm1Kiy>/Uaca<tm1Kiy> PMID:19637241
- Ubtf (upstream binding transcription factor, RNA polymerase I): Ubtf<em1(IMPC)Mbp>/Ubtf<+>
- Uros (uroporphyrinogen III synthase): Uros<tm1Cged>/Uros<tm1Cged> PMID:16314073
- Wars1 (tryptophanyl-tRNA synthetase1): Wars1<tm1b(EUCOMM)Hmgu>/Wars1<+>
- Wdfy3 (WD repeat and FYVE domain containing 3): Wdfy3<em1(IMPC)Mbp>/Wdfy3<+>
- Wnt5a (WNT family member 5A): Wnt5a<tm1Amc>/Wnt5a<tm1Amc> PMID:19577771
- Zc3h8 (zinc finger CCCH type containing 8): Zc3h8<em1(IMPC)Ccpcz>/Zc3h8<+>
- Zdhhc13 (zinc finger, DHHC domain containing 13): Zdhhc13<skc4>/Zdhhc13<skc4> PMID:20548961

Further genes annotated to more specific terms (105):
hubb Plekhn1 Fas Il1r1 Igf2 Orm2 Klf6 Jak1 Lep Mecp2 Ldha Ndfip1 Zbed6 Rdh1 Fhip2b Urah Ncoa6 Ids Dguok Oca2 Gcgr Decr1 Wdfy2 Fabp2 Cyp11b1
Prdx5 Ldlr Slc13a1 Gpr101 Ahr Hint2 Marveld2 Lgmn 2010003K11Rik Trp53inp1 Whrn Ifitm1 Bckdk Alkbh7 Lcn2 Mc4r Cav1 Trap1 Arnt2 Irf8 Gstz1 Mat1a Clspn Npy6r Ces2a
Dnajc15 Mettl23 Letmd1 Pappa2 Prep Atp5if1 Cldn12 Sc5d Gpr61 Mss51 Hpcal1 Akr1b7 Spin4 Xylt2 Angptl3 Gpi1 Ffar4 Steap4 Lipa Wdr11 Txnip Rap1gds1 Cybrd1 Fnip1 Serpina12
Sod2 Col1a1 Aida Bbs2 Slc5a10 Klf3 Igf2bp2 Lgals3 Stx2 Mlxipl Nos3 Zscan10 a Kmt2b Cyp2c70 Babam1 Abcc2 Opa3 Igfbp2 Igfbp3 Bhmt Fgf21 Xrcc5 Gpat3 Gtf2ird1
Iigp1c Grn Gpr12 Osmr Ppargc1b

Identifier: MP:0000599
Synonyms: hepatomegaly; increased liver size
Parent terms: is a abnormal liver size; is a visceromegaly
Child terms with annotated genes: increased liver weight (132); liver hyperplasia (9); hepatosplenomegaly (4)
